GO term: nicotinic acid riboside biosynthetic process
Species: Saccharomyces cerevisiae S288C
Database: Gene Ontology annotations
Description: The chemical reactions and pathways resulting in the formation of nicotinic acid riboside, the product of the formation of a glycosidic bond between ribose and nicotinic acid.
Identifier: GO:0071592
Synonyms: D-ribosylnicotinic acid biosynthetic process; nicotinic acid riboside anabolism; nicotinic acid riboside biosynthesis; nicotinic acid riboside formation; nicotinic acid riboside synthesis
Parent terms: is a pyridine nucleoside biosynthetic process
Aspect: biological process
Evidence codes: IGI genetic interaction; IMP mutant phenotype

Genes annotated directly (2):
- STD1 (Std1p): involved in, IGI with ISN1 PMID:19846558; IMP PMID:19846558
- ISN1 (IMP 5'-nucleotidase): involved in, IGI with STD1 PMID:19846558; IMP PMID:19846558
